# polyprenyl diphosphate synthase complex

Organism: Xenopus tropicalis
Source: Gene Ontology annotations
Aspect: cellular component
Evidence codes: IBA biological aspect of ancestor

A complex that possesses polyprenyl diphosphate synthase activity involved in the synthesis of the isoprenoid chain of ubiquinone whose length varies between organisms.

Genes annotated directly (2):
- pdss1 (decaprenyl diphosphate synthase subunit 1): part of, IBA
- pdss2 (decaprenyl diphosphate synthase subunit 2): part of, IBA

Further genes annotated to more specific terms (2):
dhdds, nus1

Identifier: GO:0032476
Parent terms: is a transferase complex
Child terms with annotated genes: heterotetrameric polyprenyl diphosphate synthase complex (1); dehydrodolichyl diphosphate synthase complex (2)
